muscle cell of dorsal oblique muscle 1
Drosophila melanogaster, FlyBase phenotype annotations (phenotypic class, or the anatomical structure affected)

Any muscle cell (FBbt:00005074) that is part of some dorsal oblique muscle 1 (FBbt:00059132).

Identifier: FBbt:00110226
Synonyms: DO1 muscle cell
Parent terms: is a dorsal oblique muscle cell; part of dorsal oblique muscle 1
Child terms with annotated genes: muscle cell of prothoracic dorsal oblique muscle 1 (3); muscle cell of mesothoracic dorsal oblique muscle 1 (3); muscle cell of metathoracic dorsal oblique muscle 1 (3); muscle cell of A1-7 dorsal oblique muscle 1 (6); muscle cell of abdominal 8 dorsal oblique muscle 1 (2)

Genes whose perturbation gives this phenotype (1):
- fon (fondue): fon<MB11923> (wandering third instar larval stage) PMID:27585844

Further genes annotated to more specific terms (6):
- Dr (Drop)
- dpp (decapentaplegic)
- koi (klaroid)
- numb (numb)
- klar (klarsicht)
- insc (inscuteable)
